GO term: meiotic cell cycle process involved in oocyte maturation
Species: Rattus norvegicus
Database: Gene Ontology annotations
Description: Any meiotic cell cycle process that is involved in oocyte maturation.
Identifier: GO:1903537
Parent terms: is a meiotic cell cycle process; part of oocyte maturation
Aspect: biological process
Evidence codes: IEA electronic annotation; IEP expression pattern; ISO sequence orthology

Genes annotated directly (3):
- Edn1 (endothelin 1): involved in, IEA; ISO
- Mos (MOS proto-oncogene, serine/threonine kinase): involved in, IEP PMID:16603805
- Nppc (natriuretic peptide C): involved in, IEA; ISO

Genes annotated directly: involved in, ISO (4):
- Npr2 (natriuretic peptide receptor 2)
- Lsm14b (LSM family member 14B)
- Cdk1 (cyclin-dependent kinase 1)
- Ednra (endothelin receptor type A)
